Transcription factor: ZNF16 (zinc finger protein 16)
Species: Homo sapiens
Database: ChEA3 tissue library, upper GI
Content: genes co-expressed with the factor in samples of this tissue

Co-expressed genes (300):
PXK, HMGN1P20, UBTFL8, STARD6, RP11-522B15.1, UBA52P7, TVP23BP1, PKMP3, SPDYE21, RPL39P36, DNAJB1, RP11-507M3.1, RP11-697E2.6, AP3S2, RPL22P18, GALNT13, ANOS1, RP11-713H12.2, RPL17P26, TGS1, GGCX, PXDNL, AC016549.1, DUXA, RP11-144C15.2,
RP11-182J1.14, ACAP1, FRG1DP, HSP90AA5P, NPPC, WASH2P, RPS20P14, ZNF771, RERG, RP11-724O16.1, TMEM221, GEMIN8, CYP1B1, LUZP2, RP11-1415C14.3, RP11-407P18.1, UBL5P2, RP1-144C9.2, IQCB2P, RPL23P2, RP13-565O16.2, RP11-561N12.1, BNIP3P5, POGLUT2, KCTD19,
ENPP3, CD83, INSYN2B, TTLL10, MTND1P22, AMD1P1, LATS2, CNMD, SIL1, RP5-864K19.6, SPINK9, CARF, AC007279.2, AC107081.1, ADAM20P1, ZFAND2A, ZNF311, EIF1, FIGNL1, RP11-486A14.1, TRABD2B, VEPH1, CDC42EP2, NRADDP, MTCO3P19,
AC013429.4, PRICKLE3, NENF, USP16, QRICH1, CTB-134H23.2, ACTL11P, PHYHIPL, PLK5, MCHR2, SLC15A3, SEC63P1, AC092933.4, TMEM74B, HNRNPA1P3, CTD-2545M3.6, CRYZL1, CTRC, FBXW10, TOMM6, MTRES1, ARL4D, KLF17, GS1-111G14.1, ZNF804B,
PALM, ADAMTSL5, TTYH1, CHEK2P2, RPS5, DAQB-143M3.10, FRG1EP, COQ10A, PRH1, SH3GL1P1, AP000705.8, ZNF671, TOMM20L, TOMM22P5, ZNF815P, RP4-800G7.2, RP11-91I11.1, GRM6, LRTM3, RP4-800M22.1, ZP3, BTNL2, ZNF300P1, HOXA6, MAP3K3,
SMARCE1P2, VRK2, DDX59, RP11-209A2.1, RPL36AP48, LRRN1, RPL23AP65, ZNF724, ZNF695, ZNF124, LAMTOR4, FMO4, KLC4, CCNB3, PTH2R, RP11-471J7.1, WDR18, ZDHHC20P3, SP140L, RP11-365D23.2, RP11-1152B5.1, RP11-681H10.1, VPS35P1, RP11-832N8.1, NUFIP1P1,
GPR83, RPL17P2, LY96, RP11-385D13.1, RP11-849F2.7, DLK1, SEPTIN12, SOX5, RP11-485M7.1, SETD4, AC024592.12, SFTA2, TNFRSF9, AC005307.3, COG5, ST6GALNAC4P1, THAP12P9, CTD-2265D6.2, PAAF1, ARFGAP1, U47924.6, RPP21, RP4-669P10.19, NINL, CDK17,
RAC1P5, TMEM220, TFIP11, PLD3, IL19, VN1R74P, TJAP1, RUMY4, RCBTB2, RFTN2, GVINP1, FSAF1, SNX24, STK25, SMARCE1, RP11-102M11.1, ZSCAN12P1, CCL11, BET1, RP11-78H18.2, MCU, GTPBP6, WNT9B, SETBP1, TRIM73,
PARN, DMAC2, GATAD1, NKAIN3, DYNAP, ELOCP19, ACHE, FCRLA, ERICH6, KANSL2, DHFR2, SLC25A30, CHI3L1, SERTAD1, CRY2, RP11-925D8.1, CFAP20DC, TNFSF14, ABCF2, SORCS3, DNAJC18, PCDH19, ACTC1, ANKMY1, HOXB7,
NDUFAF2, CYP20A1, RASGRP4, ZYG11A, TUBB4AP1, CEP97, RP11-234A1.1, SNX29P2, MEOX2, NPIPB7, RPS26P4, BTN2A3P, NUGGC, NDUFS3, GPATCH4, C6orf141, NCKAP5L, RP11-383F6.1, GOLGA8N, ZNF90, CNDP1, CTD-2086L14.1, CTD-2623N2.3, ATP8B3, MTND4P15,
MPV17L, SNX29P1, RP11-324H7.1, CLEC11A, HMGB1P4, GPC3, ZNF530, MROH8, RP9, ACMSD, CTD-2339M3.1, TTPA, MGAT4D, NEURL2, AGBL1, FPGT, AKR7L, INTS4, LOXL1, RP11-465I4.3, SERBP1P3, ZNF155, FXYD2, NRK, RPL7AP28,
CDKN2AIP, MTCYBP12, CROCCP3, RP11-312A15.3, CARD9, YTHDC1, NR2F1, BARX1, SRSF7, IFIT1, RP11-433A19.2, ICOSLG, FIP1L1, CFAP53P1, SLC4A3, TOMM5, ABHD14B, GUSBP2, PTPMT1, TRPV3, KLF2, VEGFD, ZNF225, FNIP2, COPS6
